methylisocitrate lyase activity
Aspergillus nidulans FGSC A4, Gene Ontology annotations

Catalysis of the reaction: (2S,3R)-3-hydroxybutane-1,2,3-tricarboxylate = pyruvate + succinate.

Identifier: GO:0046421
Synonyms: 2-methylisocitrate lyase activity
Parent terms: is a oxo-acid-lyase activity
Aspect: molecular function
Evidence codes: IBA biological aspect of ancestor; IEA electronic annotation; ISS sequence or structural similarity

Genes annotated directly (3):
- ANIA_03805 (isocitrate lyase/PEP mutase family protein): enables, IEA
- acuD: enables, IEA; ISS
- mclA: enables, IBA; IEA
